Gene list: MED23
Species: Homo sapiens
Database: Enrichr library BioPlex 2017
Set type: proteins that physically interact with the named protein or belong to its complex
Resource: http://bioplex.hms.harvard.edu/

Genes (10):
- CCNC (cyclin C)
- CDK19 (cyclin dependent kinase 19)
- CDK8 (cyclin dependent kinase 8)
- MED1 (mediator complex subunit 1)
- MED18 (mediator complex subunit 18)
- MED19 (mediator complex subunit 19)
- MED21 (mediator complex subunit 21)
- MED7 (mediator complex subunit 7)
- NR1I3 (nuclear receptor subfamily 1 group I member 3)
- SCN3B (sodium voltage-gated channel beta subunit 3)
